Organism: Homo sapiens
Source: Harmonizome dataset GO Biological Process Annotations 2025
Set type: biological process
Association: gene-biological process associations from curated gene annotations
Measurement: association by literature curation

Genes (17):
- AP1G2 (adaptor related protein complex 1 subunit gamma 2)
- CLN3 (CLN3 lysosomal/endosomal transmembrane protein, battenin)
- AP3D1 (adaptor related protein complex 3 subunit delta 1)
- AP4M1 (adaptor related protein complex 4 subunit mu 1)
- CCDC91 (coiled-coil domain containing 91)
- RBSN (rabenosyn, RAB effector)
- SORT1 (sortilin 1)
- ANKFY1 (ankyrin repeat and FYVE domain containing 1)
- AP1G1 (adaptor related protein complex 1 subunit gamma 1)
- GAK (cyclin G associated kinase)
- VTI1B (vesicle transport through interaction with t-SNAREs 1B)
- LAPTM5 (lysosomal protein transmembrane 5)
- EHD3 (EH domain containing 3)
- LAMP1 (lysosome associated membrane protein 1)
- VTI1A (vesicle transport through interaction with t-SNAREs 1A)
- VPS52 (VPS52 subunit of GARP complex)
- VPS54 (VPS54 subunit of GARP complex)

Gene set: Golgi to vacuole transport
The directed movement of substances from the Golgi to the vacuole. (Gene Ontology, GO_0006896)
Link: http://amigo.geneontology.org/amigo/term/GO:0006896
